Field CA1, stratum oriens
Mus musculus, Enrichr library Allen Brain Atlas

Set type: genes expressed above or below the brain average in a brain structure
Resource: http://www.brain-map.org/

Up-regulated or higher (343):
Eml3, Large1, Mtmr1, Arhgap12, Mnx1, B3gat1, Slc36a2, B3galt2, Fam131a, Fbxo41, Tut7, Arl15, Ccn3, Plxna1, Cnih2, Pde1a, Or9q1, Sema3e, Exoc6b, Lclat1, Adcy9, Cd8a, Mylip, Sipa1l3, Rras, Ppp1r15b,
Brd9, Cfap100, Tns3, Cpne8, Acap2, Nr3c2, Gabra5, Ctsg, Myl4, Or4n5, Tmeff1, Cebpa, Loxl4, Mchr1, Btbd9, Galnt17, Slc39a1, C8ORF46, Nr3c1, Mstn, Pcdh20, Luzp2, Ppid, Ramp1, Adnp2,
Arhgap39, Khdrbs3, Sdk2, Zhx1, Zdhhc2, Faah, Atp13a3, Dkk3, Rchy1, Camta2, Arc, Crim1, Pde11a, Gpt2, Camk1g, Cadm2, Epn2, Rbm22, Septin9, Pfkl, Mindy3, Fibcd1, Taf1a, Dnase1l2, LOC728637,
Thsd4, Ccna1, Spaca3, Nr4a3, Tmem200a, Chrd, Gpr21, Slc9a4, Trpc4, Gdf5, Ptprg, Ern2, Dyrk2, Mapk7, Pak5, Dnajb11, Pdlim1, Sephs1, Xkr7, Trpm6, Rb1, Znrf4, Foxn4, Slc9a2, Pcdha10,
Bmp4, Lrfn2, Klhl2, Spag6, Nfix, Ferry3, Numbl, Rell1, Stim2, Zfp182, Slc46a1, Prkag2, CCL13, Lpl, Cotl1, Fbxl18, Lats2, Rmi1, Tcf4, Klk8, Tle4, Ube2g2, Zranb3, Trim59, Cpt1c,
Dync2i1, Shisa6, Elfn2, Elk4, Zfc3h1, Abi2, Tgfb2, Dstn, Zfp462, Zer1, Dhx33, Zfp281, Thbs3, Wdr26, Pip5k1b, Galntl6, Fsd1l, Htr1a, Zbtb16, Usp46, Cggbp1, Esyt2, Irag2, Rab5c, KIAA2022,
Slc10a1, Zfp277, Dusp4, Wnt2, Tpst2, Grin2a, Tomm34, Zbtb20, Chrm3, Sema6c, Fbln2, Satb2, KIAA0247, Mphosph6, Kcnj6, Gpa33, TAS2R16, Ust, Plpp6, Ivd, Vipr1, Hes1, Drd5, Yipf3, Fbn2,
Galnt9, Pkp2, Zeb2, Lct, Spata9, Itga4, Cecr2, SERPINA3, Celf5, Nr4a1, Prrc1, Prkcb, Gpd2, Ier5, Epha7, Setd4, Sinhcaf, Orc6, Cyp2r1, Slc13a1, Ociad2, Cdc25b, Doc2b, Ccng2, Bcl11a,
Runx2, Dok2, Man1a, Mmd2, Flad1, Pip5k1a, Thbs4, Ptpru, Tmem167b, Bpifb3, Akirin1, Tbc1d8, Ppp1r7, Nedd1, Myadm, Slc26a4, Alox12b, Epha4, Iqgap2, Kif15, Neurod6, Slc35f5, Kif20a, Lmo1, Gng10,
Ncor1, Parp1, Sh3rf1, Yeats2, Usp21, Tbc1d1, Wfs1, Ndst4, Efna3, Tle1, Nhsl1, Clock, Cort, Cga, Rock1, Zhx3, Gnptab, Prpf39, Pfn1, Ofd1, Ndst3, Clu, Cog5, Ubxn4, Pcdhb6,
Limch1, Mia2, Mmp17, Actr3, Mllt3, Arpc5, Sh3bp5, Extl1, Ksr1, Kbtbd2, Cck, Spry4, Fgfr1op2, Dusp6, Arhgef25, Ros1, Gnaq, Ngf, Pygo1, Nadk, Msrb2, Rab8b, Actr2, Arf3, Grpel2,
Nat14, Abi1, Grin2d, Foxg1, Slc8a1, Cdc42se1, Abcb6, Mak16, Clptm1l, Rock2, Igfbp4, Usp25, Zfp846, Mc2r, Mrtfa, Kctd13, Matn2, Aqp2, St6galnac5, Traip, Tnrc6c, Dscaml1, Slc14a2, Thpo, Mrpl53,
Ar, Gse1, Gpr161, Entrep2, Dock4, Kansl1l, Cd40, Cacnb1, Efhb, Ccn1, P4ha3, Tnfrsf25, Slc7a13, Nemp1, Cdh11, 4833439L19Rik, Gabra2, Cttn, Rnft2, Ift56, Gng12, Arid1b, Rab26, Ripor1, Spink8,
Ifngr2, Apbb1ip, Slc35h1, Nmt1, Raver2, Mrgprx2, Pole4, Sstr4, Actc1, Hunk, Cstf2t, Ubox5, Cacng8, Fbxl5, Rgs14, Zdhhc7, Ensa

Down-regulated or lower (409):
A2m, Aanat, Abcc12, Abcg2, Abhd3, Abhd8, Acer3, Acly, Acsbg1, ACSM2A, Actr5, Adam30, Adamts2, Adcy7, Adcyap1, Adgre5, Adora3, Ahnak, Ak8, Akap12, Aldh1a1, Aldh1a3, Alms1, Als2cl, Ampd2,
Amy2b, Ankrd2, Ankrd24, Ankrd6, Ano6, Anxa5, Apc2, Aqp4, Arhgap36, Arhgef15, Arhgef40, Arl10, Art4, Asb4, Atf3, Atoh1, Atp13a4, Avil, Baiap3, Bambi, Bche, Bcl2, Bhmt2, Bmx, Bnc2,
Bnipl, Bpifa1, Bpifa3, Brca1, Brs3, Btc, C16ORF78, C1qtnf3, C6ORF118, Cacna2d2, Cacng4, Cacng5, Calb2, Camk2d, Caskin2, Cast, Cav1, Ccdc61, Ccl11, Ccr2, Ccr3, Cd302, Cd48, Cd74, Cdcp1,
Cdh23, Cdhr1, Cdhr2, Cfb, Cfh, Cideb, Cited1, Clcn5, Clec10a, Col15a1, Col6a6, Coro2a, Cox16, Cp, Crispld2, Crlf2, Csdc2, Ctnna3, Cyp1b1, CYP2J2, Cyp39a1, Dck, Ddc, Ddt, Dennd2c,
Dnajb4, Dnajc1, Dnajc19, Dnlz, Dpy19l4, Dpysl3, Dram2, Dscam, Dtna, Eaf1, Ece2, Ecel1, Efemp1, Efhd1, Elmo1, Elmo3, Entpd2, Entpd3, Epha8, Esyt1, Exosc3, Fads6, FAM127A, Fam20c, Fbxo3,
Fbxo30, Fbxw10, Fcer1g, Fcgrt, Fgfr3, Fhdc1, Fign, Fzd6, G6pdx, Gabrg1, Gabrq, Gal, Galnt1, Gata3, Gbe1, Gch1, Gfus, Ghrh, Gjd4, Gk2, Gkap1, Glb1l, Glp1r, Glra1, Glra3,
Gngt1, Golt1a, Gpr139, Gpr153, Gpr45, Gpr6, Gpx2, Gpx3, Gpx5, Grb10, Grb7, Gria4, Grid2ip, Grin3b, Gstcd, Gtf2a1, Gtf2ird1, Hcn3, Hdac8, Hlx, Hmga1, Hoxb13, Hsf4, Hus1, Igdcc4,
Igsf3, Il6st, Impg2, Insl5, Iqcf1, Iqsec3, Irag1, Irx2, Isl1, Islr, Isoc1, Isyna1, Itga10, Itga2, Itga3, Itgad, Itgb3bp, Itih3, Itih5, Itm2a, Jam2, Jmjd8, Kat2b, Kcnh8, Kcnj13,
Kctd8, Kctd9, Kdelr2, Kirrel1, Krcc1, Krt17, Krt26, Lctl, Ldhd, Lef1, Lfng, Lgals8, LGALS9B, Lgr5, Lhfpl3, Lhx5, Lilrb4a, Lmbr1l, Lpin1, Lrch1, Lrig1, Lrrc27, Lrrc49, Ltbp3, Ltc4s,
Ly6g6d, Lyz1, Mageb1, Maged2, Mapk12, Ebf3, Mavs, Mbd3l1, Mcm8, Megf11, Mettl21a, Minar1, Mmel1, Mob3b, Mpzl2, Mrgprd, Mrpl19, Mthfd2, Mvk, Myl9, Mylk, Myo10, Myom1, Myom2, Myot,
Nat1, Necab2, Nell1, Nherf2, Nmur1, Myc, Nova1, Nr2f2, Nrg2, Nrg4, Oprm1, Optn, Or10q1, Or10v1, Otop3, Otp, P2rx6, P2ry14, Pabpc4, Palb2, Pank2, Panx3, Pappa, Pappa2, Pbx3,
Pcsk6, Pdcd11, Pdgfrb, Pdgfrl, Pdp2, Pear1, Peg10, Pgm1, Phox2a, Pigv, Pla2g4a, Pla2g6, Plb1, Plcd4, Plcxd2, Plin4, Plk3, Plpp4, Pou2af3, Ppcs, Prdm6, Prkca, Prokr2, Prr11, Prune2,
Ptch1, Pudp, Rapgef6, Rasa4, Rec8, Resp18, Ret, Rassf4, Rit2, Rnf152, Rrad, Samd4, Samhd1, Scpep1, Scrib, Sec61g, Sema4g, Serpinb7, Serpind1, Serpinf1, Spp1, Shh, Skap1, Slbp, Slc10a4,
Slc10a7, Slc12a3, Slc17a6, Slc18a2, Slc25a15, Slc25a24, Slc25a31, Slc4a2, Slc4a4, Slc6a11, Slc6a12, Slc8a3, Smtn, Sntg2, Snx20, Snx22, Sox13, Spag1, Sparc, Spata20, Spmap2l, Spryd4, Srsf11, Stard9, Sv2c,
Syt4, Tacr1, Tacr3, Taok2, Tap1, Tapbp, Tas1r3, Tas2r138, Tas2r146-ps1, Tbc1d4, Polk, Tfpi, Th, Tigd4, Timp1, Tlr2, Tmc4, Tmc7, Tmco5a, Tmem120b, Tmem145, Tmem176a, Tmem207, Tmem209, Tmtc4,
Tnip3, Tnrc6a, Tns2, Tpcn2, Tpo, Trim36, Tshz2, Tspan17, Tspan4, Ttc39a, Ttf2, Ubd, Upk1b, Uts2, Vat1, Vat1l, Vpreb3, Vwa5b2, Wee2, Yipf7, Zcchc12, Zcchc4, Zdhhc19, Zdhhc22, Zfhx3,
Zfp276, Zfp423, Zfp521, Zfp580, Zfp618, Zfp82, Zic1, ZNF208, ZNF705A
